# MGA (MAX dimerization protein MGA)

Organism: Homo sapiens
Source: ChEA3 tissue library, circulatory
Content: genes co-expressed with the factor in samples of this tissue

Co-expressed genes (300):
GDAP2, ZNF426, TOR1AIP2, ZNF234, ATP6V0A2, MTR, RC3H1, STRN3, ZFX, SUDS3, ZNF557, SLX4IP, C12orf60, ATL3, GAN, SLC30A7, RO60, RP11-10O17.1, ACVR2B, ZNF268, AC000367.1, CEP43, NUP43, GSTO2, PEX13,
FNIP1, MTHFD2L, LIN54, PRELID2, CYP3A5, TMTC3, CDS2, DUSP19, CRPPA, ZFAND4, TOGARAM2, RUFY2, ZNF284, TMEM33, NT5DC3, ZBTB8B, DCLRE1C, ACSF3, CDKL1, STXBP4, DR1, ZNF490, SEPTIN14, ZNF773, PXYLP1,
OTUD7B, TRIM72, ZNF333, EXOSC6, NAPG, LEAP2, INTS2, SENP5, HACE1, ARIH1, NUGGC, MTPAP, CA5A, RSKR, ST8SIA1, PGBD4, SPATA17, CEPT1, ANKS4B, TTYH1, RP5-1198O20.5, PCDHGB8P, ZNF462, FEM1A, INPP5B,
ABHD18, ZBTB8A, GPLD1, PHACTR3, TTL, ZNF568, GRPEL2, RSRC1, FOXN2, ZNF717, ORC2, XRRA1, PIK3C3, ZNF285, ZNF121, NOL9, ZNF28, BROX, ZNF674, RP11-762H8.2, PPM1K, SLC25A51, SMU1, MCM9, ZBP1,
EPS15, PATJ, AKAP10, TMEM68, ZNF662, ZNF493, TFAP4, CNOT2, NAALADL2, ZNF250, POMK, AC007040.11, INPP5F, ONECUT3, RP11-484L7.1, IBA57, ZBTB3, NUBPL, CHDH, RFTN2, PCDHGA8, GPR157, EIF4E, ZC3HAV1L, KLHDC1,
FBXL20, TRAPPC2, RNF2, MDM4, CDKAL1, ZNF200, SDCCAG8, RP11-111M22.2, PLA2G4D, PAN3, HYKK, ETNK1, EML6, ILDR2, ZNF660, ZNF540, MEFV, ZNF451, MIOS, RP11-231P20.2, LDLRAD1, ZNF385C, TNRC6B, GANC, AC002429.5,
MORC3, PIAS2, STYX, EFCAB11, ZNF891, PELI2, ECT2L, PCDHB1, LGI1, TMEM184C, LRRC19, ZNF713, SMYD4, MAK16, CYP1A2, TRIM38, RIC8B, TMEM41B, ZNF252P, EXOC8, ZC3HAV1, AVL9, VDAC1P8, ZNF799, ETFBKMT,
ANKS1B, ATP7A, MEIS1, TCEANC, C1orf167, SLC25A45, RAD52, GIPR, AFG2A, WDR43, TMEM64, ARK2N, FFAR2, DDX52, SLC30A6, PLEKHS1, SENP7, CNEP1R1, ZNF273, NABP1, CFAP251, UQCRHL, MTHFD2P1, FAM171B, GCNT3,
PTPDC1, DCAF4L1, FAM76A, CARF, ALG14, CHST5, TMX1, RP11-629F19.1, NPFFR1, TCTN2, CSNK1G3, BCDIN3D, ANK3, ZNF780A, TRIM13, CNOT7, CAMK2B, RP11-687F6.4, SEC14L6, LIN7C, DCAF16, SLC3A1, KCNG4, VMA21, THRB,
ADGRD2, GPM6B, MARVELD3, MCF2L2, ZNF66, LUZP2, C3orf70, TTC22, DNAJA2, PER2, BCORP1, FAM186A, ZNF527, MRLN, AC010287.1, RAP2C, SMAD4, PLAG1, ITPRIPL2, RP11-286N22.8, ANKRD22, VSIG10, RBM12B, FBXW7, PTGR3,
SLC35F1, ZNF665, ABHD1, HOMER2, PCNX2, FOXL2NB, SUZ12P1, WDR55, CNR2, DCUN1D1, MYO15A, PPIL6, RAB33B, RNASEH2B, MACC1, NCAM1, MARCHF6, ME2, ZNF286B, ITPRIPL1, PLA2G2D, MEIOC, TMEM144, ZNF518B, DENND2C,
UBTFL11, STK31, RP11-113I24.1, RP11-307A17.2, NOCT, AP003068.18, AICDA, TCF24, POTEI, GEMIN6, TLR10, CAB39, COL19A1, CNDP1, FAR2P1, GTPBP10, TSPAN19, PROM1, ARHGAP44, RP11-401N16.2, ZNF835, KB-1980E6.2, DFFB, ADAM17, AMY2B
